Organism: Homo sapiens
Source: Harmonizome dataset GO Biological Process Annotations 2015
Set type: biological process

Genes (70):
BCL6 BMP4 BTLA BTN2A2 CASP3 CBLB CD274 CD276 CD300A CD74 CEBPB CTLA4 CYLD DLG1 DTX1 DUSP3 ERBB2 FOXJ1 FOXP3 GLI3 GLMN HLA-G HLX IDO1 IFNA2
IFNB1 IFNL1 IHH IL10 IL20RB IL2RA IL4 IL4R IRF1 ITCH JAK3 LAG3 LAX1 LGALS3 LILRB1 LRRC32 NDFIP1 NFKBID NRARP PAG1 PAWR PDCD1LG2 PDE5A PELI1 PRNP
PTPN2 PTPN22 PTPN6 RC3H1 SCGB1A1 SFTPD SHH SOCS5 SOCS6 TGFB1 TIGIT TIPE2 TNFRSF14 TNFRSF21 TNFSF4 VSIG4 VSIR VTCN1 XCL1 ZC3H8

Gene set: negative regulation of t cell activation
Any process that stops, prevents, or reduces the frequency, rate or extent of T cell activation. (Gene Ontology, GO_0050868)
Link: http://amigo.geneontology.org/amigo/term/GO:0050868
